Gene class: Tissue expression cluster 24: Non-specific - Transcription
Species: Homo sapiens
Database: Human Protein Atlas

Genes (405):
ABCB6, ABCD1, ABCF1, ACAD9, ACTR1B, ADRM1, AGO2, AHDC1, AKAP8, AKT1S1, ALKBH3, AMIGO3, ANAPC2, ANKRD10, ANKRD52, APBA3, ARF1, ARFGAP2, ARHGEF10L, ARL6IP4, ARMC5, ASH1L, ATAD3A, ATF4, ATG2B,
AXIN1, B3GALNT2, BAG6, BBC3, BCAR1, BCL6, BFAR, BICRA, BMAL1, BOD1, BOLA1, BOP1, BORCS6, BRD3, BRD4, BRI3, BRMS1, C10orf143, C11orf68, C1orf174, C2orf68, CACTIN, CALCOCO1, CARS1, CCDC9,
CDC34, CDC37, CDK11B, CDK7, CDPF1, CEACAM19, CEP20, CHAC1, CHERP, CHMP4B, CHMP6, CHTOP, CITED4, CIZ1, CLCN7, CLUH, CMSS1, COX19, CPSF1, CPSF4, CPSF7, CSNK1D, CSNK2A3, CTDNEP1, CTU2,
CYB5R5, DAGLB, DDX49, DEDD, DGKD, DHX16, DHX37, DHX38, DLGAP4, DNAAF5, DNAJA3, DNLZ, DPF2, DPH1, DPP9, DRG2, DUS1L, DUS3L, DUSP28, E4F1, EEF1B2, EEF1D, EEF2, EEF2K, EEPD1,
EIF1, EIF2B4, EIF3G, EIF4H, EIF5A, EMC10, EMD, ENGASE, ENSG00000131152, ENSG00000263620, ENSG00000268083, ENTREP3, EPN1, EPS15L1, EXOC3, EXOSC5, FAM89B, FANCE, FBRSL1, FBXO31, FBXO42, FHIP2B, FKRP, FLII, FLYWCH1,
FMC1-LUC7L2, FOXK1, FOXK2, GATAD2B, GFER, GIGYF1, GMEB2, GPATCH3, GPATCH8, GPC1, GPS1, GRAMD1A, GSTM2, GTF2IRD2, GTF3C5, GTPBP3, GTPBP6, HBP1, HDAC5, HDGFL2, HEXD, HEXIM1, HGH1, HNRNPDL, HOMER3,
HOXC9, HSF4, HTRA2, HUWE1, ILKAP, IMP4, IMPA2, INPPL1, INTS1, INTS11, IRAK1, IRF2BP1, JRK, KAT5, KBTBD4, KDM4B, KLHL29, KSR1, LDAF1, LDHA, LIN37, LIX1L, LOC128071544, LOC128071547, LRRC47,
LRSAM1, MAN2C1, MAP2K5, MAP2K7, MARS1, MAU2, MECP2, MED16, MED18, MED24, METAP1D, METTL2B, MGRN1, MIB2, MIEF2, MIIP, MLST8, MLXIP, MOB3C, MON1A, MPG, MRM3, MRPL43, MRPS34, MSL1,
MTG2, MYBBP1A, MYPOP, MZT2B, NAPA, NCK2, NCOR2, NELFA, NEURL4, NOC2L, NOC4L, NOL10, NOL3, NOL6, NOMO1, NOP9, NOSIP, NPEPL1, NPLOC4, NPRL3, NR1D1, NR1H2, NR2C2, NR4A3, NSUN5,
NTF4, NXN, PANK4, PCIF1, PDCD5, PDGFA, PDLIM2, PER1, PHF2, PHRF1, PI4KB, PIGQ, PIM3, PKDCC, PLCL2, PLEC, PLEKHF1, PLEKHH3, PLEKHJ1, PLXNA1, PMF1-BGLAP, PNPLA7, POLG, POLR3A, POLR3E,
POP7, PPAN, PPP1R14B, PPP6R2, PPRC1, PRKACA, PRMT1, PRPF31, PRPF6, PSMG4, PTCD1, PTPN23, PTPRU, PWWP2B, RAD54L2, RBFOX2, RBM28, REPIN1, RERE, REXO4, RNF122, RNF126, RNF25, RNF31, RNPS1,
RPL8, RRP9, RRS1, RSAD1, RXRA, SAFB, SART1, SCAF1, SCX, SEC31B, SF1, SF3A2, SGF29, SH3BP5L, SIVA1, SLC27A1, SLC35E1, SLC43A2, SNX15, SNX21, SPEN, SPSB3, SQSTM1, SRM, SRRM2,
SRSF4, SSH1, ST3GAL2, ST6GALNAC4, STARD3, STAT5B, STK40, SUFU, SUN1, SYNGR2, TAF4, TAF6, TAF6L, TBC1D17, TBC1D25, TBL3, TCF25, TESK1, THAP11, THUMPD2, TIMM29, TIMM9, TJAP1, TMEM161A, TMEM250,
TMEM259, TMEM63B, TMEM94, TMUB2, TOLLIP, TOM1, TOP3A, TRIM45, TRIM8, TRIO, TRPC4AP, TSSC4, UBALD1, UBE2O, UBE2R2, UBOX5, UBR4, UBXN1, UBXN6, UCK1, UCKL1, UFSP1, ULK1, ULK3, UNKL,
UPF1, URB1, URGCP, USE1, USF3, VAMP5, VARS1, VPS13D, VPS37C, VPS51, VPS52, VPS72, WASH6P, WDR18, WDR24, WDR46, WNT9A, YY1AP1, ZBED1, ZBTB45, ZBTB7A, ZFPL1, ZFPM2, ZFYVE1, ZNF142,
ZNF205, ZNF282, ZNF319, ZNF333, ZNF341, ZNF362, ZNF408, ZNF511, ZNF524, ZNF576, ZNF579, ZNF584, ZNF592, ZNF593, ZNF622, ZNF668, ZNF672, ZNF687, ZNF7, ZNF703, ZNF71, ZNF76, ZNF764, ZNF768, ZNF777,
ZNF784, ZNF787, ZNF865, ZNRD2, ZSWIM1
